Organism: Homo sapiens
Source: DisGeNET, all sources
Class: Disease or Syndrome

Score below 0.1, mostly text-mined (16):
- AANAT (aralkylamine N-acetyltransferase)
- ASMT (acetylserotonin O-methyltransferase)
- SLC26A2 (solute carrier family 26 member 2)
- MT1A (metallothionein 1A)
- MT1B (metallothionein 1B)
- MT1E (metallothionein 1E)
- MT1F (metallothionein 1F)
- MT1G (metallothionein 1G)
- MT1H (metallothionein 1H)
- MT1JP (metallothionein 1J, pseudogene)
- MT1M (metallothionein 1M)
- MT1L (metallothionein 1L (pseudogene))
- MT1X (metallothionein 1X)
- MTNR1A (melatonin receptor 1A)
- SLC38A2 (solute carrier family 38 member 2)
- MT1IP (metallothionein 1I, pseudogene)

Disease: Melatonin deficiency
UMLS: C4285716
